positive regulation of maintenance of bipolar cell polarity regulating cell shape
Schizosaccharomyces pombe, Gene Ontology annotations

Any process that increases the frequency, rate or extent of maintenance of bipolar cell polarity regulating cell shape.

Identifier: GO:0061361
Parent terms: is a regulation of maintenance of bipolar cell polarity regulating cell shape; is a positive regulation of establishment or maintenance of bipolar cell polarity regulating cell shape
Regulates: positively regulates maintenance of bipolar cell polarity regulating cell shape
Aspect: biological process
Evidence codes: EXP inferred from experiment

Genes annotated directly (1):
- shk1 (PAK-like kinase Shk1): involved in, EXP PMID:39012625
